Organism: Homo sapiens
Source: Enrichr library Rummagene transcription factors
Set type: gene sets mined from supplementary tables of open-access papers
Resource: https://rummagene.com/

Genes (41):
CLXN, E4F1, EBF1, ECSIT, EDC4, EDEM3, EDNRA, EDNRB, EEF1D, EEFSEC, EFCAB11, EFCAB5, EFCAB6, EFHD1, EFTUD2, EGLN2, EGR3, EHBP1, EHD1, EHMT2, EIF1, EIF2B4, EIF3C, EIF3CL, EIF3G,
EIF3J, EIF3L, EIF3M, EIF4A1, EIF4E2, EIF4G1, EIF4G2, EIF4G3, EIF5A, EIF5AL1, EIF5B, ELAVL2, ELAVL4, ELF1, ELF2, ELK1

Gene set: PMC9724253-12920 2022 1407 MOESM1 ESM.pdf-143-DZIP1 DZIP1
Study: PMC9724253
